Organism: Arabidopsis thaliana
Source: Gene Ontology annotations
Aspect: molecular function
Evidence codes: IBA biological aspect of ancestor; IEA electronic annotation

Genes annotated directly (1):
- AT3G58610: enables, IEA; IBA

GO term: ketol-acid reductoisomerase activity
Catalysis of the reaction: (R)-2,3-dihydroxy-3-methylbutanoate + NADP+ = (S)-2-hydroxy-2-methyl-3-oxobutanoate + NADPH + H+.
Identifier: GO:0004455
Parent terms: is a oxidoreductase activity, acting on the CH-OH group of donors, NAD or NADP as acceptor
